Disease: familial cold autoinflammatory syndrome 4
Species: Rattus norvegicus
Database: Alliance of Genome Resources disease annotations
Description: A familial cold autoinflammatory syndrome that is characterized by episodic high fevers, urticaria-like rash, and arthralgias starting at 2-3 months of age and often induced by cold-exposure that has material basis in autosomal dominant inheritance of heterozygous mutation in the NLRC4 gene on chromosome 2p22.
Identifier: DOID:0090065
Synonyms: FCAS4
Parent terms: is a autosomal dominant disease; is a familial cold autoinflammatory syndrome
Evidence codes: IEA electronic annotation

Associated genes (1):
- Nlrc4 (NLR family, CARD domain containing 4): implicated via orthology, IEA based on NLRC4 (Hsa), Nlrc4 (Mmu)
